Organism: Homo sapiens
Source: Enrichr library DepMap WG CRISPR Screens Broad CellLines 2019
Set type: genes whose CRISPR knockout reduces the fitness of a cancer cell line
Resource: https://depmap.org/

Genes (343):
H3-3B, H3C11, PTAR1, PCED1B, ZNF85, INO80B, CHCHD5, ITGB5, NPM3, DCAF6, RHOA, BMPR1A, TFB1M, CDC42SE1, LSM10, TUBD1, CYB5R4, CARS2, HNRNPCL1, LYSMD1, LIG3, GABPB2, MRPS15, ALG6, CYP27B1,
H2BC10, GTPBP8, ATP5PO, DPF2, C16orf86, GPI, UFSP2, PTCD1, ATP5MG, RCOR2, RUSC1, TREML2, ATMIN, ASF1B, RAP2A, TIGD1, LARP4, ARHGEF7, NRBF2, NDUFV1, CENPL, MRPL46, COG7, H2BC21, TRUB2,
GATAD2A, DDX28, AAAS, ZC3H10, ZNRD2, TRMT6, H2AC18, ZNF511, ACSL3, GTF3C3, MINDY1, UFC1, SREBF1, IPO5, SCYL1, CDC42EP2, HAX1, SEPHS1, NPIPB5, KRTCAP2, TRIM49C, BTF3, KCTD10, CBLN1, RHNO1,
PACS1, TAF6L, COG6, NDUFA10, UBE4B, OS9, PPM1J, GPR137, NDUFAF1, SMARCA4, SET, TWF1, RND1, PIP5K1A, TRMT10C, SLC35G6, DPH2, KIF18B, DIDO1, TAF1A, GTPBP10, PAQR6, KRT17, ZC3H11A, METTL23,
NDUFB7, MTG1, MARCHF9, FCGR1BP, GABPB1, SPRR2G, ELOVL1, MAPKAP1, MAD2L1BP, XPOT, EHBP1L1, GON4L, TXNDC17, GPHRA, CPAP, PLAAT5, TEAD4, RNF41, PPFIA1, KIF20A, CHP1, SPTSSA, KLHDC8A, UCHL5, EPC1,
WASHC2C, VPS45, FAM89B, COX11, LPAR2, MYL6B, AMY2A, YPEL4, SLC22A25, FSAF1, GPATCH4, HNRNPUL2, OPA1, XYLT2, DACT3, OR4A47, DNAJB13, DDX39B, ALG8, TMEM240, EXTL2, FDX2, TRIM46, TIMM17A, ADAT3,
GOLGA8N, MRM2, RFX5, HAPLN2, RELA, FOXRED1, RBM4, ISCA1, GNG3, RPL35A, OGFOD1, KPNA6, LAMC2, CNPY2, ZNF335, FGFR1, MUS81, YJEFN3, ESRRA, MEX3A, NUP37, ARMC5, KIF2C, ALX3, DPH1,
UQCC2, C3orf38, HJV, TRMT61A, NDUFS1, ZNF625, COA6, SLC25A28, NSUN4, EPS8L3, H2BC5, EIF3J, MRPL47, TOMM70, CUL7, BPTF, CCS, POLE4, RGPD2, PRKAG1, H3C1, NDUFC2, CAND1, YAP1, BRMS1,
ELP4, TEFM, CIP2A, ASH2L, HS6ST1, SLC4A5, RHEB, SMARCA5, DNMT1, PI4KB, PRAMEF5, PDCL, RNF115, OR10J3, BRAT1, MRPL22, B3GAT3, CLK2, ARF3, GCSH, SLC35B2, OR4D9, WWTR1, MTERF4, PPP6R3,
CHTF18, CWC25, DIPK1A, DDX19B, SLC3A2, KRT18, TPM2, LST1, NPIPA5, CDK12, PIAS3, ABT1, CD1D, ACTR5, TMT1B, GPATCH3, H4C12, ATP5PF, CTU1, C12orf56, ACTR3, MRPL48, CEPT1, POLE3, CAMLG,
MRPL24, ACOT12, RPL13A, MRPL44, MRPL23, DARS2, RBM18, AHCYL1, COQ5, ACD, MRPS2, POLG, ATG2A, H3C12, FASN, ABCG1, FBXL12, DOLPP1, ELMO2, FOSL1, H2BC18, SPRING1, SYT15, ENSA, EXOC2,
MRPL30, GTF2H2, RPUSD4, SUOX, GADD45GIP1, CLPS, PCNX3, POLQ, COP1, H2BC3, DMKN, EED, TEAD1, PSME2, SMAGP, MGAT1, ATP5PB, ASF1A, TMCO6, EIF5AL1, TRIP13, WDR88, MRPL37, ACACA, BLTP2,
MRM3, CKS1B, GANAB, HSPA13, TEPSIN, JUN, GLRX3, TMEM82, SNX32, NDUFS8, CCDC137, C19orf25, NDUFS3, DDN, QRICH1, PSMD9, ATP5F1A, TNPO1, KMT5A, CCDC144NL, PRAMEF17, EAF1, THEM5, FADS2, EXT2,
H2BC15, PPHLN1, NARS2, VPS54, SCNM1, ZBTB39, KMT2D, TPH2, PEF1, CARM1, IBA57, ESPN, POLR1G, WARS2, PITRM1, GPR61, NDUFB3, CR1L

Gene list: ACC-MESO-1
